Phenotype: viable vegetative cell population (part 16 of 16)
Species: Schizosaccharomyces pombe
Database: PomBase single-locus phenotype annotations
Description: A cell population phenotype in which cells in the population are viable in the vegetative growth phase of the life cycle.
Identifier: FYPO:0002060
Synonyms: viable cell population during vegetative growth
Parent terms: is a viable cell population
Child terms with annotated genes: slow vegetative cell population growth (453); decreased vegetative cell population growth (2666); normal vegetative cell population growth (1243); normal vegetative cell population growth rate (105)
Further genes annotated only to more specific terms: 364

Genes whose perturbation gives this phenotype, continued:
- pfl9: pfl9delta (deletion, microscopy) PMID:20473289; pfl9delta (deletion, microscopy) PMID:23697806
- SPOM_SPAC1039.01: SPAC1039.01delta (deletion, microscopy) PMID:20473289; SPAC1039.01delta (deletion, microscopy) PMID:23697806
- rpl2101: rpl2101delta (deletion, microscopy) PMID:20473289; rpl2101delta (deletion, microscopy) PMID:23697806
- SPOM_SPAC25A8.03C: SPAC25A8.03cdelta (deletion, microscopy) PMID:20473289; SPAC25A8.03cdelta (deletion, microscopy) PMID:23697806
- SPOM_SPCC1620.13: SPCC1620.13delta (deletion, microscopy) PMID:20473289; SPCC1620.13delta (deletion, microscopy) PMID:23697806
- ubp4: ubp4delta (deletion, microscopy) PMID:20473289; ubp4delta (deletion, microscopy) PMID:23697806
- tcg1: tcg1delta (deletion, microscopy) PMID:20473289; tcg1delta (deletion, microscopy) PMID:23697806
- tre1: tre1delta (deletion, microscopy) PMID:20473289; tre1delta (deletion, microscopy) PMID:23697806; tre1delta (deletion, cell growth assay) PMID:12618370
- rga1: rga1delta (deletion, microscopy) PMID:20473289; rga1delta (deletion, microscopy) PMID:23697806
- SPOM_SPAC19G12.09: SPAC19G12.09delta (deletion, microscopy) PMID:20473289; SPAC19G12.09delta (deletion, microscopy) PMID:23697806
- pwi1: pwi1delta (deletion, microscopy) PMID:20473289; pwi1delta (deletion, microscopy) PMID:23697806
- esc1: esc1delta (deletion, microscopy) PMID:20473289; esc1delta (deletion, microscopy) PMID:23697806
- cdc12: cdc12-P31A (amino_acid_mutation, Not assayed or wild type, cell growth assay) PMID:25688133; cdc12+ (wild_type, Overexpression, cell growth assay) PMID:15743909; cdc12-delta24-36 (partial_amino_acid_deletion, Not assayed or wild type, cell growth assay) PMID:25688133; 5 more
- SPOM_SPAC683.03: SPAC683.03delta (deletion, microscopy) PMID:20473289; SPAC683.03delta (deletion, microscopy) PMID:23697806
- SPOM_SPAC922.04 (uncharacterized protein): SPAC922.04delta (deletion, microscopy) PMID:20473289; SPAC922.04delta (deletion, microscopy) PMID:23697806
- pku70: pku70delta (deletion, microscopy) PMID:20473289; pku70delta (deletion, microscopy) PMID:23697806
- snf5: snf5delta (deletion, microscopy) PMID:20473289; snf5delta (deletion, microscopy) PMID:23697806; snf5delta (deletion, cell growth assay) PMID:18622392
- kms1: kms1delta (deletion, microscopy) PMID:20473289; kms1delta (deletion, cell growth assay) PMID:20519959; kms1delta (deletion, microscopy) PMID:23697806; 1 more
- SPOM_SPAC1786.04 (uncharacterized protein): SPAC1786.04delta (deletion, microscopy) PMID:20473289; SPAC1786.04delta (deletion, microscopy) PMID:23697806
- dsc3: dsc3delta (deletion, microscopy) PMID:20473289; dsc3delta (deletion, microscopy) PMID:23697806
- rhp16: rhp16delta (deletion, microscopy) PMID:20473289; rhp16delta (deletion, microscopy) PMID:23697806
- sco1: sco1delta (deletion, microscopy) PMID:20473289; sco1delta (deletion, microscopy) PMID:23697806
- rpl1502: rpl1502delta (deletion, microscopy) PMID:20473289; rpl1502delta (deletion, microscopy) PMID:23697806
- yak3: yak3delta (deletion, microscopy) PMID:20473289; yak3delta (deletion, microscopy) PMID:23697806
- coq4: coq4delta (deletion, microscopy) PMID:20473289; coq4delta (deletion, microscopy) PMID:23697806; coq4delta (deletion, cell growth assay) PMID:24911838
- tcd1: tcd1delta (deletion, microscopy) PMID:20473289; tcd1delta (deletion, microscopy) PMID:23697806
- ppk32: ppk32delta (deletion, microscopy) PMID:20473289; ppk32delta (deletion, microscopy) PMID:23697806
- SPOM_SPAC2E1P3.01 (dehydrogenase): SPAC2E1P3.01delta (deletion, microscopy) PMID:20473289; SPAC2E1P3.01delta (deletion, microscopy) PMID:23697806
- SPOM_SPBC1348.04: SPBC1348.04delta (deletion, microscopy) PMID:20473289; SPBC1348.04delta (deletion, microscopy) PMID:23697806
- mil1: mil1delta (deletion, microscopy) PMID:20473289; mil1delta (deletion, microscopy) PMID:23697806
- coq9: coq9delta (deletion, microscopy) PMID:20473289; coq9delta (deletion, microscopy) PMID:23697806; coq9delta (deletion, cell growth assay) PMID:24911838
- nup61 (nucleoporin Nup61): nup61delta (deletion, microscopy) PMID:20473289; nup61delta (deletion, microscopy) PMID:23697806; nup61delta (deletion, cell growth assay) PMID:15116432
- wdr8: wdr8delta (deletion, microscopy) PMID:20473289; wdr8delta (deletion, microscopy) PMID:23697806
- cat1: cat1delta (deletion, microscopy) PMID:20473289; cat1delta (deletion, microscopy) PMID:23697806
- rga2: rga2deltaGAP (partial_amino_acid_deletion, Not assayed or wild type, cell growth assay) PMID:18793338; rga2deltaPH (partial_amino_acid_deletion, Not assayed or wild type, cell growth assay) PMID:18793338; rga2deltaPH&GAP (partial_amino_acid_deletion, Not assayed or wild type, cell growth assay) PMID:18793338; 4 more
- SPOM_SPCC576.02: SPCC576.02delta (deletion, microscopy) PMID:20473289; SPCC576.02delta (deletion, microscopy) PMID:23697806
- pca1: pca1delta (deletion, microscopy) PMID:20473289; pca1delta (deletion, microscopy) PMID:23697806; pca1delta (deletion, cell growth assay) PMID:15797925
- ubr1: ubr1delta (deletion, microscopy) PMID:20473289; ubr1delta (deletion, microscopy) PMID:23697806
- ups2: ups2delta (deletion, microscopy) PMID:20473289; ups2delta (deletion, microscopy) PMID:23697806
- hop1 (synaptonemal complex-associated protein hop1): hop1delta (deletion, microscopy) PMID:20473289; hop1delta (deletion, microscopy) PMID:23697806; hop1delta (deletion, cell growth assay) PMID:16615890
- rps3002: rps3002delta (deletion, microscopy) PMID:20473289; rps3002delta (deletion, microscopy) PMID:23697806
- SPOM_SPBC1E8.02: SPBC1E8.02delta (deletion, microscopy) PMID:20473289; SPBC1E8.02delta (deletion, microscopy) PMID:23697806
- uro1: uro1delta (deletion, microscopy) PMID:20473289; uro1delta (deletion, microscopy) PMID:23697806
- msc1: msc1delta (deletion, microscopy) PMID:20473289; msc1delta (deletion, microscopy) PMID:23697806
- vac14: vac14delta (deletion, microscopy) PMID:20473289; vac14delta (deletion, microscopy) PMID:23697806
- SPOM_SPAC144.17C: SPAC144.17cdelta (deletion, microscopy) PMID:20473289; SPAC144.17cdelta (deletion, microscopy) PMID:23697806
- sdh2: sdh2delta (deletion, microscopy) PMID:20473289; sdh2delta (deletion, microscopy) PMID:23697806
- SPOM_SPCC1322.09: SPCC1322.09delta (deletion, microscopy) PMID:20473289; SPCC1322.09delta (deletion, microscopy) PMID:23697806
- lys7: lys7delta (deletion, microscopy) PMID:20473289; lys7delta (deletion, microscopy) PMID:23697806; lys7delta (deletion, cell growth assay) PMID:12127488
- stb3: stb3delta (deletion, microscopy) PMID:20473289; stb3delta (deletion, microscopy) PMID:23697806; stb3delta (deletion, cell growth assay) PMID:16615890
- efc25: efc25delta (deletion, microscopy) PMID:20473289; efc25delta (deletion, microscopy) PMID:23697806; efc25delta (deletion, cell growth assay) PMID:9256078
- SPOM_SPAC1039.08: soa1delta (deletion, microscopy) PMID:20473289; soa1delta (deletion, microscopy) PMID:23697806
- igo1: igo1delta (deletion, microscopy) PMID:20473289; igo1delta (deletion, microscopy) PMID:23697806
- srm1: srm1delta (deletion, microscopy) PMID:20473289; srm1delta (deletion, microscopy) PMID:23697806
- atg101: atg101delta (deletion, microscopy) PMID:20473289; atg101delta (deletion, microscopy) PMID:23697806
- nup184: nup184delta (deletion, microscopy) PMID:20473289; nup184delta (deletion, microscopy) PMID:23697806
- wtf20: wtf20delta (deletion, microscopy) PMID:20473289; wtf20delta (deletion, microscopy) PMID:23697806
- fra1: fra1delta (deletion, microscopy) PMID:20473289; fra1delta (deletion, microscopy) PMID:23697806
- ely5: ely5delta (deletion, microscopy) PMID:20473289; ely5delta (deletion, microscopy) PMID:23697806; ely5delta (deletion, cell growth assay) PMID:24637836
- spc7: spc7+ (wild_type, Overexpression, cell growth assay) PMID:21664573
- SPOM_SPAC24H6.13: SPAC24H6.13delta (deletion, microscopy) PMID:20473289; SPAC24H6.13delta (deletion, microscopy) PMID:23697806
- trm8 (tRNA (guanine-N7-)-methyltransferase catalytic subunit Trm8): trm8delta (deletion, microscopy) PMID:20473289; trm8delta (deletion, microscopy) PMID:23697806
- uds1: uds1delta (deletion, microscopy) PMID:20473289; uds1delta (deletion, microscopy) PMID:23697806
- meu13: meu13delta (deletion, microscopy) PMID:20473289; meu13delta (deletion, microscopy) PMID:23697806; meu13delta (deletion, cell growth assay) PMID:16615890
- tsc2: tsc2delta (deletion, microscopy) PMID:20473289; tsc2delta (deletion, microscopy) PMID:23697806; tsc2delta (deletion, cell growth assay) PMID:12618370
- rng8 (protein Rng8): rng8delta (deletion, microscopy) PMID:20473289; rng8delta (deletion, microscopy) PMID:23697806
- sgf29: sgf29delta (deletion, microscopy) PMID:20473289; sgf29delta (deletion, microscopy) PMID:23697806; sgf29delta (deletion, cell growth assay) PMID:21642955
- xks1: xks1delta (deletion, microscopy) PMID:20473289; xks1delta (deletion, microscopy) PMID:23697806
- trm141: trm141delta (deletion, microscopy) PMID:20473289; trm141delta (deletion, microscopy) PMID:23697806
- ppr7: ppr7delta (deletion, microscopy) PMID:20473289; ppr7delta (deletion, microscopy) PMID:23697806
- SPOM_SPAC1834.10C: SPAC1834.10cdelta (deletion, microscopy) PMID:20473289; SPAC1834.10cdelta (deletion, microscopy) PMID:23697806
- pxd1: pxd1delta (deletion, microscopy) PMID:20473289; pxd1delta (deletion, microscopy) PMID:23697806
- eta2: eta2delta (deletion, microscopy) PMID:20473289; eta2delta (deletion, microscopy) PMID:23697806; eta2delta (deletion, cell growth assay) PMID:16615890
- mrl1: mrl1delta (deletion, microscopy) PMID:20473289; mrl1delta (deletion, microscopy) PMID:23697806
- emp70: emp70delta (deletion, microscopy) PMID:20473289; emp70delta (deletion, microscopy) PMID:23697806
- ssr3: ssr3delta (deletion, microscopy) PMID:20473289; ssr3delta (deletion, microscopy) PMID:23697806
- rtt109: rtt109delta (deletion, microscopy) PMID:20473289; rtt109delta (deletion, microscopy) PMID:23697806
- puf1: puf1delta (deletion, microscopy) PMID:20473289; puf1delta (deletion, microscopy) PMID:23697806
- ras1: ras1delta (deletion, microscopy) PMID:20473289; ras1delta (deletion, microscopy) PMID:23697806
- SPOM_SPCC330.19C: SPCC330.19cdelta (deletion, microscopy) PMID:20473289; SPCC330.19cdelta (deletion, microscopy) PMID:23697806
- hsp3104: hsp3104delta (deletion, microscopy) PMID:20473289; hsp3104delta (deletion, microscopy) PMID:23697806
- lcf2: lcf2delta (deletion, microscopy) PMID:20473289; lcf2delta (deletion, microscopy) PMID:23697806
- SPOM_SPBC36.11: SPBC36.11delta (deletion, microscopy) PMID:20473289; SPBC36.11delta (deletion, microscopy) PMID:23697806
- sgf73: sgf73delta (deletion, microscopy) PMID:20473289; sgf73delta (deletion, microscopy) PMID:23697806; sgf73delta (deletion, cell growth assay) PMID:21642955
- ape2: ape2delta (deletion, microscopy) PMID:20473289; ape2delta (deletion, microscopy) PMID:23697806
- arp42: arp42delta (deletion, microscopy) PMID:20473289; arp42delta (deletion, microscopy) PMID:23697806; arp42delta (deletion, cell growth assay) PMID:18622392
- cmt2: cmt2delta (deletion, microscopy) PMID:20473289; cmt2delta (deletion, microscopy) PMID:23697806
- prp10: prp10-K562E (amino_acid_mutation, Not assayed or wild type, cell growth assay) PMID:32168916; prp10-R528N (amino_acid_mutation, Not assayed or wild type, cell growth assay) PMID:32168916; prp10-H524Q (amino_acid_mutation, Not assayed or wild type, cell growth assay) PMID:32168916; 1 more
- mug129: mug129delta (deletion, microscopy) PMID:20473289; mug129delta (deletion, microscopy) PMID:23697806
- his6: his6delta (deletion, microscopy) PMID:20473289; his6delta (deletion, microscopy) PMID:23697806
- SPOM_SPBC530.07C: SPBC530.07cdelta (deletion, microscopy) PMID:20473289; SPBC530.07cdelta (deletion, microscopy) PMID:23697806
- SPOM_SPBC1778.09: SPBC1778.09delta (deletion, microscopy) PMID:20473289; SPBC1778.09delta (deletion, microscopy) PMID:23697806
- lsk1: lsk1delta (deletion, microscopy) PMID:20473289; lsk1delta (deletion, microscopy) PMID:23697806
- SPOM_SPAC11E3.12: SPAC11E3.12delta (deletion, microscopy) PMID:23697806
- rad57: rad57delta (deletion, microscopy) PMID:20473289; rad57delta (deletion, microscopy) PMID:23697806; rad57delta (deletion, cell growth assay) PMID:18231579
- SPOM_SPAC1B3.01C: SPAC1B3.01cdelta (deletion, microscopy) PMID:20473289; SPAC1B3.01cdelta (deletion, microscopy) PMID:23697806
- cam1: cam1-E106V (amino_acid_mutation, Overexpression, cell growth assay) PMID:7657644; cam1-22,117 (amino_acid_mutation, Not assayed or wild type, cell growth assay) PMID:20833892; cam1-E12 (amino_acid_mutation, Overexpression, cell growth assay) PMID:7657644; 10 more
- nbr1: nbr1delta (deletion, microscopy) PMID:20473289; nbr1delta (deletion, microscopy) PMID:23697806
- nep2: nep2delta (deletion, microscopy) PMID:20473289; nep2delta (deletion, microscopy) PMID:23697806
- dpb3: dpb3delta (deletion, cell growth assay) PMID:29109278
- cdc11: cdc11-SB1 (unknown, Not assayed or wild type, cell growth assay) PMID:9649519; cdc11-SB7 (unknown, Not assayed or wild type, cell growth assay) PMID:9649519; cdc11-SA7 (unknown, Not assayed or wild type, cell growth assay) PMID:9649519; 2 more
- spo5: spo5delta (deletion, microscopy) PMID:20473289; spo5delta (deletion, microscopy) PMID:23697806; spo5delta (deletion, cell growth assay) PMID:16615890
- frp1: frp1delta (deletion, microscopy) PMID:20473289; frp1delta (deletion, microscopy) PMID:23697806
- SPOM_SPCC4B3.06C: SPCC4B3.06cdelta (deletion, microscopy) PMID:20473289; SPCC4B3.06cdelta (deletion, microscopy) PMID:23697806
- SPOM_SPBC17G9.12C: SPBC17G9.12cdelta (deletion, microscopy) PMID:20473289; SPBC17G9.12cdelta (deletion, microscopy) PMID:23697806; SPBC17G9.12cdelta (deletion, cell growth assay) PMID:32908306
- ade7: ade7delta (deletion, microscopy) PMID:20473289; ade7delta (deletion, microscopy) PMID:23697806
- mlg1: mlg1delta (deletion, microscopy) PMID:20473289; mlg1delta (deletion, microscopy) PMID:23697806; mlg1delta (deletion, cell growth assay) PMID:12618370
- rcf1: rcf1delta (deletion, microscopy) PMID:20473289; rcf1delta (deletion, microscopy) PMID:23697806
- mug97: mug97delta (deletion, microscopy) PMID:20473289; mug97delta (deletion, microscopy) PMID:23697806; mug97delta (deletion, cell growth assay) PMID:15797925
- wbp4: wbp4delta (deletion, microscopy) PMID:20473289; wbp4delta (deletion, microscopy) PMID:23697806
- SPOM_SPAPB1A10.13: SPAPB1A10.13delta (deletion, microscopy) PMID:20473289; SPAPB1A10.13delta (deletion, microscopy) PMID:23697806
- ure2: ure2delta (deletion, microscopy) PMID:20473289; ure2delta (deletion, microscopy) PMID:23697806; ure2delta (deletion, cell growth assay) PMID:9339351
- SPOM_SPBC1271.05C: SPBC1271.05cdelta (deletion, microscopy) PMID:20473289; SPBC1271.05cdelta (deletion, microscopy) PMID:23697806; SPBC1271.05cdelta (deletion, cell growth assay) PMID:12618370
- mrpl39: mrpl39delta (deletion, microscopy) PMID:20473289; mrpl39delta (deletion, microscopy) PMID:23697806
- lac1: lac1delta (deletion, microscopy) PMID:20473289; lac1delta (deletion, microscopy) PMID:23697806
- lon1: lon1delta (deletion, microscopy) PMID:20473289; lon1delta (deletion, microscopy) PMID:23697806
- cdt2: cdt2delta (deletion, microscopy) PMID:20473289; cdt2delta (deletion, microscopy) PMID:23697806
- rpn502: rpn502delta (deletion, microscopy) PMID:20473289; rpn502delta (deletion, microscopy) PMID:23697806
- pub2: pub2delta (deletion, microscopy) PMID:20473289; pub2delta (deletion, microscopy) PMID:23697806
- spt6: spt6delta (deletion, microscopy) PMID:20473289; spt6delta (deletion, microscopy) PMID:23697806
- thi201: thi201delta (deletion, microscopy) PMID:20473289; thi201delta (deletion, microscopy) PMID:23697806
- tae1: tae1delta (deletion, microscopy) PMID:20473289; tae1delta (deletion, microscopy) PMID:23697806
- mcl1 (DNA polymerase alpha accessory factor Mcl1): cos1-86 (partial_amino_acid_deletion, Not assayed or wild type, cell growth assay) PMID:18493607; cos1-7 (amino_acid_mutation, Not assayed or wild type, cell growth assay) PMID:18493607; cos1-17 (amino_acid_mutation, Not assayed or wild type, cell growth assay) PMID:18493607; 5 more
- SPOM_SPCC24B10.06: SPCC24B10.06delta (deletion, microscopy) PMID:23697806
- mal3: mal3delta (deletion, microscopy) PMID:20473289; mal3delta (deletion, microscopy) PMID:23697806; mal3delta (deletion, cell growth assay) PMID:9348288
- ank1: ank1delta (deletion, microscopy) PMID:20473289; ank1delta (deletion, microscopy) PMID:23697806
- ure4: ure4delta (deletion, microscopy) PMID:20473289; ure4delta (deletion, microscopy) PMID:23697806
- SPOM_SPAC26F1.08C: SPAC26F1.08cdelta (deletion, microscopy) PMID:20473289; SPAC26F1.08cdelta (deletion, microscopy) PMID:23697806
- vps11: vps11delta (deletion, microscopy) PMID:20473289
- aly3: aly3delta (deletion, microscopy) PMID:20473289; aly3delta (deletion, microscopy) PMID:23697806
- SPOM_SPBC20F10.02C: SPBC20F10.02cdelta (deletion, microscopy) PMID:20473289; SPBC20F10.02cdelta (deletion, microscopy) PMID:23697806
- spt20: spt20delta (deletion, microscopy) PMID:20473289; spt20delta (deletion, microscopy) PMID:23697806; spt20delta (deletion, cell growth assay) PMID:21642955
- SPOM_SPAC4F10.16C: SPAC4F10.16cdelta (deletion, microscopy) PMID:20473289; SPAC4F10.16cdelta (deletion, microscopy) PMID:23697806
- pst2: pst2delta (deletion, microscopy) PMID:20473289; pst2delta (deletion, microscopy) PMID:23697806
- wss1: wss1delta (deletion, microscopy) PMID:20473289; wss1delta (deletion, microscopy) PMID:23697806
- SPOM_SPAC26A3.11: SPAC26A3.11delta (deletion, microscopy) PMID:20473289; SPAC26A3.11delta (deletion, microscopy) PMID:23697806
- ncs1: ncs1-G2A (amino_acid_mutation, Not assayed or wild type, cell growth assay) PMID:14722091; ncs1-3EQ (amino_acid_mutation, Overexpression, cell growth assay) PMID:14722091; ncs1delta (deletion, microscopy) PMID:20473289; 3 more
- xap5: xap5delta (deletion, microscopy) PMID:20473289; xap5delta (deletion, microscopy) PMID:23697806; xap5delta (deletion, cell growth assay) PMID:12618370
- SPOM_SPAC644.13C: yip4delta (deletion, microscopy) PMID:20473289; yip4delta (deletion, microscopy) PMID:23697806
- ppk8: ppk8delta (deletion, microscopy) PMID:20473289; ppk8delta (deletion, microscopy) PMID:23697806
- iqw1: iqw1delta (deletion, microscopy) PMID:20473289; iqw1delta (deletion, microscopy) PMID:23697806
- SPOM_SPAC4F10.17: SPAC4F10.17delta (deletion, microscopy) PMID:20473289; SPAC4F10.17delta (deletion, microscopy) PMID:23697806
- slx9: slx9delta (deletion, microscopy) PMID:20473289; slx9delta (deletion, microscopy) PMID:23697806
- cwf11: cwf11delta (deletion, microscopy) PMID:20473289; cwf11delta (deletion, microscopy) PMID:23697806
- lys4: lys4delta (deletion, microscopy) PMID:20473289; lys4delta (deletion, microscopy) PMID:23697806
- SPOM_SPCC18.17C (proteasome non-ATPase regulatory subunit): hsm3delta (deletion, microscopy) PMID:20473289; hsm3delta (deletion, microscopy) PMID:23697806
- ppk18: ppk18delta (deletion, cell growth assay) PMID:20519959; ppk18delta (deletion, cell growth assay) PMID:27168121
- gos1: gos1delta (deletion, microscopy) PMID:20473289; gos1delta (deletion, microscopy) PMID:23697806
- sxa2: sxa2delta (deletion, microscopy) PMID:20473289; sxa2delta (deletion, microscopy) PMID:23697806
- bbc1: bbc1delta (deletion, microscopy) PMID:20473289; bbc1delta (deletion, microscopy) PMID:23697806
- rpl2402: rpl2402delta (deletion, microscopy) PMID:20473289; rpl2402delta (deletion, microscopy) PMID:23697806
- ifs1 (Maf-like protein Ifs1): ifs1delta (deletion, microscopy) PMID:20473289; ifs1delta (deletion, microscopy) PMID:23697806
- pss1: pss1delta (deletion, microscopy) PMID:9524252
- ivn1: ivn1delta (deletion, microscopy) PMID:20473289; ivn1delta (deletion, microscopy) PMID:23697806
- fan1: fan1delta (deletion, microscopy) PMID:20473289; fan1delta (deletion, microscopy) PMID:23697806; fan1delta (deletion, cell growth assay) PMID:12618370
- rnh1: rnh1delta (deletion, microscopy) PMID:20473289; rnh1delta (deletion, microscopy) PMID:23697806
- SPOM_SPCC613.02: SPCC613.02delta (deletion, microscopy) PMID:20473289; SPCC613.02delta (deletion, microscopy) PMID:23697806
- reg1: reg1delta (deletion, microscopy) PMID:20473289; reg1delta (deletion, microscopy) PMID:23697806
- ten1: ten1delta (deletion, cell growth assay) PMID:20519959; ten1delta (deletion, cell growth assay) PMID:27168121
- aah3: aah3delta (deletion, microscopy) PMID:20473289; aah3delta (deletion, microscopy) PMID:23697806; aah3delta (deletion, cell growth assay) PMID:16751704; 1 more
- SPOM_SPAC1F12.10C: SPAC1F12.10cdelta (deletion, microscopy) PMID:20473289; SPAC1F12.10cdelta (deletion, microscopy) PMID:23697806; SPAC1F12.10cdelta (deletion, cell growth assay) PMID:27168121
- odr1: odr1delta (deletion, microscopy) PMID:20473289; odr1delta (deletion, microscopy) PMID:23697806
- alr1: alr1delta (deletion, microscopy) PMID:20473289; alr1delta (deletion, microscopy) PMID:23697806; alr1delta (deletion, cell growth assay) PMID:11244061
- SPOM_SPBC1703.13C: mir1delta (deletion, microscopy) PMID:20473289; mir1delta (deletion, microscopy) PMID:23697806
- ctr5: ctr5delta (deletion, microscopy) PMID:20473289; ctr5delta (deletion, microscopy) PMID:23697806
- cut1: cut1+ (wild_type, Overexpression, cell growth assay) PMID:22645648; cut1-21 (amino_acid_mutation, Not assayed or wild type, cell growth assay) PMID:22645648; cut1-206 (amino_acid_mutation, Not assayed or wild type, cell growth assay) PMID:35320724; 1 more
- sut1: sut1delta (deletion, microscopy) PMID:20473289; sut1delta (deletion, microscopy) PMID:23697806
- SPOM_SPBC4.06: SPBC4.06delta (deletion, microscopy) PMID:20473289; SPBC4.06delta (deletion, microscopy) PMID:23697806
- SPOM_SPBC16G5.06: SPBC16G5.06delta (deletion, microscopy) PMID:20473289; SPBC16G5.06delta (deletion, microscopy) PMID:23697806
- psd1: psd1delta (deletion, microscopy) PMID:20473289; psd1delta (deletion, microscopy) PMID:23697806
- rho5: rho5delta (deletion, microscopy) PMID:20473289; rho5delta (deletion, microscopy) PMID:23697806
- SPOM_SPBPB21E7.09: SPBPB21E7.09delta (deletion, microscopy) PMID:20473289; SPBPB21E7.09delta (deletion, microscopy) PMID:23697806
- dph7: dph7delta (deletion, microscopy) PMID:20473289; dph7delta (deletion, microscopy) PMID:23697806
- omt2: omt2delta (deletion, microscopy) PMID:20473289; omt2delta (deletion, microscopy) PMID:23697806
- pnc1: pnc1delta (deletion, microscopy) PMID:20473289; pnc1delta (deletion, microscopy) PMID:23697806
- utr4: utr4delta (deletion, microscopy) PMID:20473289; utr4delta (deletion, microscopy) PMID:23697806
- SPOM_SPAC3C7.13C (glucose-6-phosphate 1-dehydrogenase): SPAC3C7.13cdelta (deletion, microscopy) PMID:20473289; SPAC3C7.13cdelta (deletion, microscopy) PMID:23697806
- swi3: swi3delta (deletion, microscopy) PMID:20473289; swi3delta (deletion, microscopy) PMID:23697806
- SPOM_SPAC30D11.02C: SPAC30D11.02cdelta (deletion, microscopy) PMID:20473289; SPAC30D11.02cdelta (deletion, microscopy) PMID:23697806
- tif1102: tif1102delta (deletion, microscopy) PMID:20473289; tif1102delta (deletion, microscopy) PMID:23697806
- ctp1: ctp1delta (deletion, microscopy) PMID:20473289; ctp1delta (deletion, microscopy) PMID:23697806
- puf4: puf4delta (deletion, microscopy) PMID:20473289; puf4delta (deletion, microscopy) PMID:23697806
- pub1: pub1delta (deletion, microscopy) PMID:20473289; pub1delta (deletion, microscopy) PMID:23697806
- tsp0: tsp0delta (deletion, microscopy) PMID:20473289; tsp0delta (deletion, microscopy) PMID:23697806; tsp0delta (deletion, cell growth assay) PMID:12618370
- rpl1701: rpl1701delta (deletion, microscopy) PMID:20473289; rpl1701delta (deletion, microscopy) PMID:23697806
- cue2: cue2delta (deletion, microscopy) PMID:20473289; cue2delta (deletion, microscopy) PMID:23697806
- SPOM_SPAC2F3.16: SPAC2F3.16delta (deletion, microscopy) PMID:20473289; SPAC2F3.16delta (deletion, microscopy) PMID:23697806
- psm3: psm3delta (deletion, cell growth assay) PMID:16615890
- rqc2: rqc2delta (deletion, microscopy) PMID:20473289; rqc2delta (deletion, microscopy) PMID:23697806
- pqr1: pqr1delta (deletion, microscopy) PMID:20473289; pqr1delta (deletion, microscopy) PMID:23697806
- pof11: pof11delta (deletion, microscopy) PMID:20473289; pof11delta (deletion, microscopy) PMID:23697806
- htr12: htr12delta (deletion, microscopy) PMID:20473289; htr12delta (deletion, microscopy) PMID:23697806
- csm1: csm1delta (deletion, microscopy) PMID:20473289; csm1delta (deletion, microscopy) PMID:23697806; csm1delta (deletion, cell growth assay) PMID:17627824
- mde4: mde4delta (deletion, microscopy) PMID:20473289; mde4delta (deletion, microscopy) PMID:23697806; mde4delta (deletion, cell growth assay) PMID:17627824
- slm9 (histone H3.3-H4 chaperone, HIR complex WD repeat subunit Hip2): slm9delta (deletion, microscopy) PMID:20473289; slm9delta (deletion, microscopy) PMID:23697806
- SPOM_SPBC2A9.02: SPBC2A9.02delta (deletion, microscopy) PMID:20473289; SPBC2A9.02delta (deletion, microscopy) PMID:23697806
- SPOM_SPAC14C4.10C: SPAC14C4.10cdelta (deletion, microscopy) PMID:20473289; SPAC14C4.10cdelta (deletion, microscopy) PMID:23697806
- atg7: atg7delta (deletion, microscopy) PMID:20473289; atg7delta (deletion, microscopy) PMID:23697806
- rcd1: rcd1delta (deletion, microscopy) PMID:20473289; rcd1delta (deletion, microscopy) PMID:23697806
- lcp1: lcp1delta (deletion, microscopy) PMID:20473289; lcp1delta (deletion, microscopy) PMID:23697806
- wis2: wis2delta (deletion, microscopy) PMID:23697806; wis2delta (deletion, cell growth assay) PMID:8599928
- miy1: miy1delta (deletion, microscopy) PMID:20473289; miy1delta (deletion, microscopy) PMID:23697806
- rps403: rps403delta (deletion, microscopy) PMID:20473289; rps403delta (deletion, microscopy) PMID:23697806
- SPOM_SPAC1039.04: SPAC1039.04delta (deletion, microscopy) PMID:20473289; SPAC1039.04delta (deletion, microscopy) PMID:23697806
- cnx1: cnx1-delta524-560 (partial_amino_acid_deletion, Not assayed or wild type, cell growth assay) PMID:7621821; cnx1delta488-560 (partial_amino_acid_deletion, Not assayed or wild type, cell growth assay) PMID:7621821; cnx1-mini (partial_amino_acid_deletion, Not assayed or wild type, cell growth assay) PMID:17230581; 3 more
- SPOM_SPAC7D4.08: SPAC7D4.08delta (deletion, microscopy) PMID:20473289; SPAC7D4.08delta (deletion, microscopy) PMID:23697806
- SPOM_SPAC27F1.10: SPAC27F1.10delta (deletion, microscopy) PMID:20473289; SPAC27F1.10delta (deletion, microscopy) PMID:23697806
- arg3: arg3delta (deletion, microscopy) PMID:20473289; arg3delta (deletion, microscopy) PMID:23697806
- ste20: ste20delta (deletion, microscopy) PMID:20473289; ste20delta (deletion, microscopy) PMID:23697806
- pgp1: pgp1delta (deletion, microscopy) PMID:20473289; pgp1delta (deletion, microscopy) PMID:23697806
- SPOM_SPBC8D2.16C: SPBC8D2.16cdelta (deletion, microscopy) PMID:20473289; SPBC8D2.16cdelta (deletion, microscopy) PMID:23697806
- snp27 (U4/U5/U6 small nuclear ribonucleoprotein complex subunit): snp27delta (deletion, microscopy) PMID:20473289; snp27delta (deletion, microscopy) PMID:23697806
- dal52: dal52delta (deletion, microscopy) PMID:20473289; dal52delta (deletion, microscopy) PMID:23697806
- SPOM_SPBC2A9.03: SPBC2A9.03delta (deletion, microscopy) PMID:20473289; SPBC2A9.03delta (deletion, microscopy) PMID:23697806
- pnn1: pnn1delta (deletion, microscopy) PMID:20473289; pnn1delta (deletion, microscopy) PMID:23697806
- rhp41: rhp41delta (deletion, microscopy) PMID:20473289; rhp41delta (deletion, microscopy) PMID:23697806
- mfs2: mfs2delta (deletion, microscopy) PMID:20473289; mfs2delta (deletion, microscopy) PMID:23697806
- ppk22 (serine/threonine protein kinase Ppk22): ppk22delta (deletion, microscopy) PMID:20473289; ppk22delta (deletion, microscopy) PMID:23697806
- mtq2: mtq2delta (deletion, microscopy) PMID:20473289; mtq2delta (deletion, microscopy) PMID:23697806
- SPOM_SPCC417.09C (transcription factor): sdr1delta (deletion, microscopy) PMID:20473289; sdr1delta (deletion, microscopy) PMID:23697806
- atp1: atp1delta (deletion, microscopy) PMID:20473289; atp1delta (deletion, microscopy) PMID:23697806
- raf1: raf1delta (deletion, microscopy) PMID:20473289; raf1delta (deletion, microscopy) PMID:23697806
- wtf5 (wtf antidote-like meiotic drive suppressor Wtf5): wtf5delta (deletion, microscopy) PMID:20473289; wtf5delta (deletion, microscopy) PMID:23697806
- iss9: iss9delta (deletion, microscopy) PMID:20473289; iss9delta (deletion, microscopy) PMID:23697806
- gid10: gid10delta (deletion, microscopy) PMID:20473289; gid10delta (deletion, microscopy) PMID:23697806
